Organism: Mus musculus
Source: Mouse Genome Informatics, Mammalian Phenotype annotations of single-gene genotypes

Genes whose perturbation gives this phenotype (13):
- Aldh1a2 (aldehyde dehydrogenase family 1, subfamily A2): Aldh1a2<tm1Dll>/Aldh1a2<tm1Ipc> PMID:12563036
- Bmp7 (bone morphogenetic protein 7): Bmp7<tm1.2Dgra>/Bmp7<tm1.2Dgra> PMID:19127565
- Bmper (BMP-binding endothelial regulator): Bmper<tm2Ysas>/Bmper<tm2Ysas> PMID:17035289
- Dlx5 (distal-less homeobox 5): Dlx5/Dlx6<tm1Levi>/Dlx5/Dlx6<tm1Levi> PMID:12434331
- Dlx6 (distal-less homeobox 6): Dlx5/Dlx6<tm1Levi>/Dlx5/Dlx6<tm1Levi> PMID:12434331
- Eya1 (EYA transcriptional coactivator and phosphatase 1): Eya1<tm1Rilm>/Eya1<tm1Rilm> PMID:10471511
- Foxc1 (forkhead box C1): Foxc1<ch>/Foxc1<ch>; Foxc1<ch>/Foxc1<+> PMID:5500588
- Hoxa3 (homeobox A3): Hoxa3<tm1Mrc>/Hoxa3<tm1Mrc> PMID:1673020
- Pax9 (paired box 9): Pax9<tm1Rbal>/Pax9<tm1Rbal> PMID:9732271
- Pkd1 (polycystin 1, transient receptor potential channel interacting): Pkd1<tm1Jzh>/Pkd1<tm1Jzh> PMID:11689485; Pkd1<tm2Jzh>/Pkd1<tm2Jzh> PMID:11689485
- Rai1 (retinoic acid induced 1): Rai1<tm1Jrl>/Rai1<tm1Jrl> PMID:15746153
- Rara (retinoic acid receptor, alpha): Rara<tm1Ipc>/Rara<tm1Ipc> PMID:9376317; Rara<tm1Ipc>/Rara<tm1Ipc> PMID:9240560
- Tbx1 (T-box 1): Tbx1<tm1Pa>/Tbx1<tm1Pa> PMID:15652707

Further genes annotated to more specific terms (5):
Satb2, Fgfrl1, Chrd, Fbln1, Bmp5

Phenotype: abnormal thyroid cartilage morphology
any structural anomaly of the largest of the laryngeal cartilages
Identifier: MP:0002260
Synonyms: abnormal cartilago thyreoidea morphology
Parent terms: is a abnormal laryngeal cartilage morphology
Child terms with annotated genes: small thyroid cartilage (6); absent thyroid cartilage (2); abnormal superior horn of thyroid cartilage morphology (2); abnormal inferior horn of thyroid cartilage morphology (1)
